ZFP69 (ZFP69 zinc finger protein)
Homo sapiens, ChEA3, ARCHS4 co-expression library

Content: the 300 genes whose expression follows the factor's most closely across public RNA-seq samples

Co-expressed genes (300):
DBT, YRDCP1, PABPC1P1, BTBD10P2, CAP1, MTCO2P20, MTND2P18, SKIC3, BMP8B, ADAMTSL5, RIPK3, PPT1, COL9A2, SUGT1, CITED4, DAOA, RPL35AP30, SSR3, ZNF654, BARX1, YBX1, ADH5, ENY2, NFYC, MSL3,
ANKRD46, MFSD11, VN1R1, HECTD1, PPIE, TRAV26-1, ZNF211, XAB2, CYLD, ANKRD53, MOSPD2, MTND1P31, RPS2P44, MTCO3P20, OR10K2, ASB7, CCR7, SLC6A21P, EFCAB7, NIPBL, TBC1D26, ZNF586, CD164, B3GALNT1, UNC93B2,
ARID1B, SHOX2, OR9M1P, CD28, MORC3, NUP54, EEF1A1P10, IMPDH1, INTS8, PDE7A, ADH5P3, ZNF879, HNRNPA1P72, NCAPH2, EXO5, HNRNPDL, ADGRG2, SKP2, ESCO2, AKR1B1P8, GOLGA8J, ZMPSTE24, HNRNPK, GOLGA8B, MAGEA9,
CENPS, SRP54-AS1, GFM1, TEPSIN, PIWIL4, CYCSP53, ZNF574, WASHC5, MED30, KIAA1586, SHLD3, POTEB2, PABPC4, NAT9, NFATC2, STOX2, HDHD2, SMC3, ZWILCH, RLF, OR4F7P, SASS6, KDM4A, PPP1R2P4, AACSP1,
MTERF3, CTPS1, CNN3P1, SENP6, NAE1, ZNF611, CCDC14, PHIP, SMAP2, MYB, IREB2, MICAL1, GOLGA8N, SF3A3, ZNF71, HNRNPU, TM9SF2, OR10A4, TMPRSS11F, XPO1, LZTFL1, ZNF887P, TIMCC, PSMD12P1, STRBP,
GPSM2, OR7E53P, SRSF1, NPIPA8, ZNF587B, SAXO4, FAF1, ZFP69B, IL27RA, THOP1, HNRNPA1P70, TOPBP1, BRCA2, ZNF121, AURKAP1, RUMY3, ANAPC4, DKC1, SOX11, ITM2BP1, PPP1R3G, ADH5P4, TOP2B, ITGA4, SPN,
PROM1, AZU1, PCP4L1, DERL1, MACROH2A2, LRRC40, PHF10, TCP1, KCNQ5, NUP50, SFPQ, POC1B, SSB, OR4T1P, TCEA3, PRPF40A, ERCC2, HOMEZ, NDC1, ZNF254, TFEC, FOXJ3, TPR, TAF4, UBA2,
TENT5D, RUMY4, ZNF833P, RNGTT, PDS5A, ATP11C, RUMY2, RPL5, POTED, HMGB1, PARP2, MARCHF7, P3H1, LRP8, GLCCI1, SPCS2P1, GLO1, GPR27, SAMD9, ZC2HC1B, SMC4, WDR35, ARHGAP42P4, PAIP1, TRIT1,
PAXBP1, GLRXP3, EBLN1, HNRNPA1P23, UBTD2, GFI1, HNRNPA1P2, NPIPA5, PKD1L1, SUPT20H, GPS2P1, SAP30, HOXB2, GEN1, ZNF286A, TUSC2, LDHB, M1AP, RFX7, CLTCL1, CEP170, OOEP, OR8G5, SLC25A46, ARL4C,
STRADB, UNC93B1, PCM1, TVP23CP2, MSH6, TMPO, FUT4, CHST11, HAT1, EIF3E, FASTKD1, ACAP2, USP50, PCNA, CYCSP17, GEMIN5, CARD9, DTL, PSIP1, KIF15, IQCB1, DYRK1A, PTPN7, SUZ12, DOCK11P1,
SERBP1, PLPPR3, CCDC88A, HPF1, STK26, MACROH2A1, ACKR5, NASP, KIF2A, CPNE2, CNOT8, SLC4A7, OTX1, SLFN11, ULK3, ATAD5, NOC3L, MTF2, NKX1-2, ZNF281, LMO2, BUB1B, HNRNPA1P57, DCAF13, OTP,
NAP1L1, CNTRL, SESN3, SH3GL1P2, RRAGB, HNRNPA1P51, SLC35A1, HNRNPA2B1, RCSD1, BMI1, BTG4, OOSP2, RAD23BP3, ZNF107, TPT1, KPNA7, CLK2, KCNC4, ZNF202, ZMAT1, FAM24A, FEM1B, CBFB, STK32B, USP13
